Disease: dystonia 16
Species: Caenorhabditis elegans
Database: Alliance of Genome Resources disease annotations
Description: A multifocal dystonia that is characterized by early-onset progressive limb dystonia, laryngeal and oromandibular dystonia, and parkinsonism, and that has material basis in autosomal recessive inheritance of homozygous mutation in the protein activator of interferon induced protein kinase EIF2AK2 (PRKRA) gene on chromosome 2q31.
Identifier: DOID:0090048
Synonyms: DYT16; MIM:612067; PRKRA-RELATED CONDITION
Parent terms: is a autosomal recessive disease; is a multifocal dystonia
Evidence codes: IEA electronic annotation

Associated genes (1):
- rde-4 (DRBM domain-containing protein): implicated via orthology, IEA based on PRKRA (Hsa)
